Organism: Danio rerio
Source: ZFIN single-gene phenotypes, by affected structure or process
Aspect: zebrafish anatomy

Genes whose perturbation gives this phenotype (1):
- isl1a (ISL LIM homeobox 1a): (axon decreased amount) isl1a<rw436/rw436> ZDB-PUB-101201-20

Further genes annotated to more specific terms (1):
- foxc1a (forkhead box C1a)

Phenotype: pectoral fin motor nerve
Motor nerve that is located in the pectoral fin.
Identifier: ZFA:0005437
Parent terms: is a pectoral fin nerve
Child terms with annotated genes: pectoral fin motor nerve 1 (1); pectoral fin motor nerve 2 (1); pectoral fin motor nerve 3 (1); pectoral fin motor nerve 4 (1)
